Structure: germ line (part 2 of 5)
Species: Caenorhabditis elegans
Database: WormBase anatomy annotations
Description: cell line which early in development becomes differentiated from the remaining somatic cell line, and alone has the potential to undergo meiosis and form gametes.
Identifier: WBbt:0005784
Parent terms: is a Cell; is a Tissue; part of reproductive system
Child terms with annotated genes: germ cell (2755); germline precursor cell (1931)
Further genes annotated only to more specific terms: 1044

Genes expressed here, continued:
- snf-10: WBPaper00045386
- uri-1 (Unconventional prefoldin RPB5 interactor): WBPaper00027032 | enriched, WBPaper00044760; WBPaper00051039
- fbf-2: WBPaper00024563; WBPaper00049573; WBPaper00041558 | enriched, WBPaper00044760; WBPaper00051039; WBPaper00061340 | partial, WBPaper00049573; WBPaper00050447
- nos-3: WBPaper00003692 | enriched, WBPaper00051039
- cyk-1: WBPaper00060525 | enriched, WBPaper00044760; WBPaper00051039
- cdc-26 (Anaphase-promoting complex subunit CDC26): WBPaper00027758 | enriched, WBPaper00044760; WBPaper00051039
- arx-2: WBPaper00041419 | enriched, WBPaper00028451; WBPaper00051039
- dlg-1: WBPaper00053617
- mes-1: enriched, WBPaper00044760; WBPaper00051039 | partial, WBPaper00053617
- clec-91 (C-type lectin domain-containing protein 91): WBPaper00027758 | enriched, WBPaper00051039; WBPaper00061340
- ral-1: WBPaper00055163
- spc-1 (Spectrin alpha chain): WBPaper00041419
- smc-6: WBPaper00036709 | enriched, WBPaper00028451; WBPaper00051039; WBPaper00061340; 1 more
- dao-5: WBPaper00041268 | enriched, WBPaper00028451; WBPaper00051039; WBPaper00061651
- klf-3: WBPaper00042349
- sid-1: WBPaper00050799 | enriched, WBPaper00044760; WBPaper00051039
- daf-16: WBPaper00044292 | enriched, WBPaper00051039 | uncertain, WBPaper00029055
- mcm-5: enriched, WBPaper00028451; WBPaper00044760; WBPaper00051039; 1 more
- try-1: WBPaper00027758 | enriched, WBPaper00051039; WBPaper00061340
- rga-4: WBPaper00042325 | enriched, WBPaper00051039
- dut-1: enriched, WBPaper00044760; WBPaper00051039; WBPaper00061340; 1 more
- neg-1 (Negative Effect on Gut development): WBPaper00046960 | enriched, WBPaper00044760; WBPaper00051039
- scc-1: WBPaper00004722; WBPaper00005937 | enriched, WBPaper00044760; WBPaper00051039
- ran-1: enriched, WBPaper00028451; WBPaper00044760; WBPaper00051039; 1 more
- wago-4: WBPaper00054525; WBPaper00054570; WBPaper00065028 | enriched, WBPaper00044760; WBPaper00051039
- rfp-1: WBPaper00006398 | enriched, WBPaper00051039
- meg-2: WBPaper00031440 | enriched, WBPaper00044760; WBPaper00051039
- cdl-1: WBPaper00041373 | enriched, WBPaper00028451; WBPaper00044760; WBPaper00051039; 1 more
- snfc-5: WBPaper00041419 | enriched, WBPaper00028451; WBPaper00044760; WBPaper00051039
- gpd-4: WBPaper00027758 | enriched, WBPaper00028451; WBPaper00044760; WBPaper00051039
- nuo-6: WBPaper00036109 | enriched, WBPaper00051039
- xnd-1: WBPaper00037683; WBPaper00048566 | enriched, WBPaper00044760; WBPaper00051039; WBPaper00061340
- coh-1: enriched, WBPaper00051039 | partial, WBPaper00004722
- smo-1: WBPaper00053749 | enriched, WBPaper00044760; WBPaper00051039; WBPaper00061651
- rpom-1: WBPaper00056936 | enriched, WBPaper00051039
- pan-1: WBPaper00040830
- ced-4: WBPaper00040236 | enriched, WBPaper00044760; WBPaper00051039
- ucr-2.3: enriched, WBPaper00048644; WBPaper00051039; WBPaper00061340; 1 more
- cyk-4: enriched, WBPaper00028451; WBPaper00044760; WBPaper00051039; 1 more
- act-5: enriched, WBPaper00048644; WBPaper00065841
- his-42: WBPaper00041419
- utx-1: WBPaper00050094; WBPaper00039978 | enriched, WBPaper00051039
- cey-1: WBPaper00002044 | enriched, WBPaper00051039 | partial, WBPaper00045985
- gpd-1: WBPaper00027758 | enriched, WBPaper00028451; WBPaper00051039; WBPaper00061340
- hip-1: WBPaper00040262 | enriched, WBPaper00028451; WBPaper00051039
- pges-2 (Prostaglandin E synthase 2): WBPaper00057288 | enriched, WBPaper00051039
- gsk-3: WBPaper00053617 | enriched, WBPaper00051039
- snr-1: WBPaper00026926 | enriched, WBPaper00051039; WBPaper00061651
- skr-2: enriched, WBPaper00044760; WBPaper00051039; WBPaper00061340; 1 more
- ima-3: WBPaper00004711 | enriched, WBPaper00028451; WBPaper00051039
- mel-46: WBPaper00034647 | enriched, WBPaper00051039
- unc-54: enriched, WBPaper00051039 | partial, WBPaper00065741
- lsy-27: WBPaper00041419 | enriched, WBPaper00051039
- apc-11: WBPaper00006387 | enriched, WBPaper00044760; WBPaper00051039
- mai-2: WBPaper00052941
- hil-5: enriched, WBPaper00028451; WBPaper00044760; WBPaper00051039; 3 more
- nrde-3: WBPaper00065028 | enriched, WBPaper00051039
- mei-1: WBPaper00030991 | enriched, WBPaper00051039
- mut-16: WBPaper00041208; WBPaper00054914 | enriched, WBPaper00051039
- ani-1: WBPaper00025229 | enriched, WBPaper00051039; WBPaper00065841
- his-64: WBPaper00065569 | enriched, WBPaper00044760; WBPaper00051039
- lpd-7 (Pescadillo homolog): enriched, WBPaper00028451; WBPaper00044760; WBPaper00051039; 2 more
- enri-2: WBPaper00059606 | enriched, WBPaper00051039
- wee-1.3: WBPaper00005504; WBPaper00027088; WBPaper00045850 | enriched, WBPaper00051039
- cid-1: WBPaper00035269; WBPaper00055416; WBPaper00060183 | enriched, WBPaper00051039
- ifb-2: enriched, WBPaper00048644; WBPaper00065841
- rec-8: enriched, WBPaper00051039; WBPaper00061340 | partial, WBPaper00065741
- ccr-4: WBPaper00043886 | enriched, WBPaper00051039
- lin-26: WBPaper00049723 | enriched, WBPaper00051039
- mut-15: WBPaper00041208 | enriched, WBPaper00051039
- lin-28: WBPaper00040521 | enriched, WBPaper00044760; WBPaper00051039
- gskl-1: WBPaper00064117 | enriched, WBPaper00044760
- rog-1: WBPaper00029182 | enriched, WBPaper00044760; WBPaper00051039
- gld-4 (Poly(A) RNA polymerase gld-4): WBPaper00033036; WBPaper00045796 | enriched, WBPaper00051039
- fli-1 (Protein flightless-1 homolog): WBPaper00031889 | enriched, WBPaper00051039
- mpk-1: WBPaper00031318; WBPaper00031367 | enriched, WBPaper00044760; WBPaper00051039
- cdc-25.3: WBPaper00040884 | enriched, WBPaper00051039
- pas-1: WBPaper00053821 | enriched, WBPaper00051039
- haf-6: WBPaper00027644
- cey-3 (CSD domain-containing protein): WBPaper00045985 | enriched, WBPaper00028451; WBPaper00044760; WBPaper00051039; 3 more
- hipr-1: WBPaper00005786 | enriched, WBPaper00051039
- zhit-3: WBPaper00041419 | enriched, WBPaper00051039
- R05H5.3: WBPaper00027758 | enriched, WBPaper00028451; WBPaper00044760; WBPaper00051039; 1 more
- lag-2: WBPaper00002046; WBPaper00002299; WBPaper00028494
- prg-1: WBPaper00031903; WBPaper00031961; WBPaper00065028 | enriched, WBPaper00044760; WBPaper00051039; WBPaper00061340
- inf-1 (Eukaryotic initiation factor 4A): WBPaper00002044 | enriched, WBPaper00048644; WBPaper00051039; WBPaper00061651
- puf-3: WBPaper00027758 | enriched, WBPaper00051039; WBPaper00061340
- peb-1: WBPaper00004526
- cisd-1: WBPaper00054223 | enriched, WBPaper00051039
- cey-2: WBPaper00002044; WBPaper00045985 | enriched, WBPaper00028451; WBPaper00044760; WBPaper00051039; 3 more
- C05C10.5: WBPaper00027758 | enriched, WBPaper00044760; WBPaper00051039; WBPaper00061340
- him-1: WBPaper00049196 | enriched, WBPaper00044760; WBPaper00051039
- hpl-1 (Chromobox protein homolog hpl-1): uncertain, WBPaper00028349
- set-24: WBPaper00054298 | enriched, WBPaper00051039; WBPaper00061340
- cpb-1: WBPaper00004396 | enriched, WBPaper00044760; WBPaper00051039
- tiar-1: WBPaper00044006; WBPaper00049191 | enriched, WBPaper00051039
- pup-2 (PAP-associated domain-containing protein): WBPaper00055416 | enriched, WBPaper00044760; WBPaper00051039
- C45H4.14: WBPaper00027758 | enriched, WBPaper00044760; WBPaper00051039
- unc-62 (Homeobox protein unc-62): WBPaper00005629
- mcm-3: WBPaper00054302 | enriched, WBPaper00028451; WBPaper00044760; WBPaper00051039
- fbxc-50: WBPaper00027758 | enriched, WBPaper00044760; WBPaper00051039
- tlk-1: WBPaper00006181 | enriched, WBPaper00044760; WBPaper00051039
- ect-2: WBPaper00049282 | enriched, WBPaper00051039
- rmd-1: WBPaper00027758 | enriched, WBPaper00051039; WBPaper00061340
- mes-4: WBPaper00054298 | enriched, WBPaper00051039; WBPaper00065841 | partial, WBPaper00005301
- daf-18: WBPaper00027108 | enriched, WBPaper00051039
- top-1: WBPaper00040927 | enriched, WBPaper00028451; WBPaper00051039
- rsp-6: enriched, WBPaper00028451; WBPaper00044760; WBPaper00048644; 1 more
- hbl-1: WBPaper00049723 | enriched, WBPaper00065841
- tba-1: WBPaper00002176 | enriched, WBPaper00048644; WBPaper00051039
- fem-1 (Sex-determining protein fem-1): WBPaper00040152 | enriched, WBPaper00051039
- htp-3: WBPaper00031510 | enriched, WBPaper00044760; WBPaper00051039; WBPaper00061340
- figl-1: WBPaper00030991 | enriched, WBPaper00051039
- C39D10.7: WBPaper00027758 | enriched, WBPaper00028451; WBPaper00051039
- ant-1.3: enriched, WBPaper00044760; WBPaper00061340; WBPaper00065841
- lst-1: WBPaper00053452 | enriched, WBPaper00051039 | partial, WBPaper00044909
- mre-11 (Double-strand break repair protein mre-11): WBPaper00041197; WBPaper00053749 | enriched, WBPaper00028451; WBPaper00051039; WBPaper00061340
- mei-2: WBPaper00065569 | enriched, WBPaper00044760; WBPaper00051039
- nhr-2: WBPaper00002779 | enriched, WBPaper00044760; WBPaper00051039
- sun-1: WBPaper00006526 | enriched, WBPaper00028451; WBPaper00044760; WBPaper00051039
- wrn-1: WBPaper00024206; WBPaper00040684 | enriched, WBPaper00051039
- clec-87: enriched, WBPaper00044760; WBPaper00051039; WBPaper00061340; 2 more
- smrc-1: WBPaper00056269 | enriched, WBPaper00044760; WBPaper00051039
- rme-1 (Dynamin-type G domain-containing protein): WBPaper00004718
- mdh-1: enriched, WBPaper00028451; WBPaper00048644; WBPaper00051039
- gls-1: WBPaper00033153 | enriched, WBPaper00044760; WBPaper00051039
- lin-3: WBPaper00040630 | enriched, WBPaper00044760; WBPaper00051039
- hrde-2: WBPaper00051187; WBPaper00059606 | enriched, WBPaper00051039; WBPaper00061340
- hus-1: WBPaper00005597 | enriched, WBPaper00044760; WBPaper00051039
- spe-36: WBPaper00065756 | enriched, WBPaper00044760
- R53.5: enriched, WBPaper00048644; WBPaper00051039; WBPaper00061340
- erh-2: WBPaper00056833 | enriched, WBPaper00044760; WBPaper00051039
- ncam-1: WBPaper00059984
- cey-4: enriched, WBPaper00061651 | partial, WBPaper00045985
- atp-1: enriched, WBPaper00048644; WBPaper00061651
- kin-10: WBPaper00045273 | enriched, WBPaper00028451; WBPaper00051039
- 21ur-3372: WBPaper00041348
- sip-1: enriched, WBPaper00044760; WBPaper00051039; WBPaper00061340; 2 more
- fog-3: WBPaper00038450; WBPaper00048762 | enriched, WBPaper00044760
- hrpa-1: WBPaper00013439 | enriched, WBPaper00051039
- nath-10: WBPaper00061466 | enriched, WBPaper00028451; WBPaper00044760; WBPaper00051039
- glh-2 (ATP-dependent RNA helicase glh-2): WBPaper00002611 | enriched, WBPaper00028451; WBPaper00044760; WBPaper00051039; 1 more
- let-711: WBPaper00043886 | enriched, WBPaper00051039
- gld-3: WBPaper00005566; WBPaper00024407 | enriched, WBPaper00051039; WBPaper00061340
- sdc-3: WBPaper00002743 | enriched, WBPaper00051039
- F14D7.2: WBPaper00027758 | enriched, WBPaper00044760; WBPaper00051039
- rde-8: WBPaper00046393 | enriched, WBPaper00051039
- zyg-8: WBPaper00041513 | enriched, WBPaper00051039
- his-74: WBPaper00054191 | enriched, WBPaper00051039; WBPaper00061340; WBPaper00061651; 1 more
- chc-1: WBPaper00042428 | enriched, WBPaper00051039
- F58F12.1 (ATP synthase subunit delta, mitochondrial): enriched, WBPaper00048644; WBPaper00061651
- mex-3: WBPaper00049723 | enriched, WBPaper00044760; WBPaper00051039; WBPaper00065841
- lotr-1: enriched, WBPaper00028451; WBPaper00044760; WBPaper00051039; 1 more
- brc-1: WBPaper00055540 | enriched, WBPaper00044760; WBPaper00051039
- tsp-14 (Tetraspanin-14): WBPaper00059222; WBPaper00062426
- fog-2: WBPaper00004490 | enriched, WBPaper00051039; WBPaper00061340
- C16A11.3: enriched, WBPaper00044760; WBPaper00051039; WBPaper00061340; 1 more
- set-32: WBPaper00054298; WBPaper00055784; WBPaper00064543 | enriched, WBPaper00044760; WBPaper00051039; WBPaper00061340
- slc-36.1: WBPaper00056957 | enriched, WBPaper00051039
- fcd-2: WBPaper00035602 | enriched, WBPaper00051039
- lsm-1: WBPaper00047010 | enriched, WBPaper00051039
- mir-228: WBPaper00055303
- cacn-1 (Splicing factor Cactin): WBPaper00035978; WBPaper00049410 | enriched, WBPaper00051039
- apc-10: enriched, WBPaper00044760; WBPaper00051039; WBPaper00061340; 1 more
- atx-2: WBPaper00024551 | enriched, WBPaper00051039
- tax-6: partial, WBPaper00024454
- mig-32 (Polycomb group RING finger protein 3 homolog mig-32): WBPaper00006387 | enriched, WBPaper00051039
- Y111B2A.2: enriched, WBPaper00028451; WBPaper00051039; WBPaper00061340; 2 more
- ppw-1: WBPaper00065028 | enriched, WBPaper00028451; WBPaper00044760; WBPaper00051039
- aqp-8: WBPaper00041981
- mrg-1: WBPaper00028985 | enriched, WBPaper00028451; WBPaper00051039
- rap-1: WBPaper00046879 | enriched, WBPaper00051039
- his-68: WBPaper00065569 | enriched, WBPaper00051039; WBPaper00061340
- sld-2: WBPaper00044861 | enriched, WBPaper00051039
- fog-1 (RRM domain-containing protein): WBPaper00004527; WBPaper00029090; WBPaper00048762 | enriched, WBPaper00051039 | partial, WBPaper00026645
- cyk-7: enriched, WBPaper00028451; WBPaper00044760; WBPaper00051039; 2 more
- ztf-7: WBPaper00041419 | enriched, WBPaper00028451; WBPaper00051039
- farl-11: enriched, WBPaper00051039 | partial, WBPaper00049965
- dsh-1: WBPaper00053617
- iff-1: WBPaper00006466 | enriched, WBPaper00051039; WBPaper00061340; WBPaper00061651; 1 more
- set-14 (SET domain-containing protein 14): WBPaper00054298 | enriched, WBPaper00044760; WBPaper00051039
- henn-1: WBPaper00041020; WBPaper00041329 | enriched, WBPaper00044760; WBPaper00051039
- cyb-3: WBPaper00027758; WBPaper00051310 | enriched, WBPaper00051039; WBPaper00065841 | partial, WBPaper00051501
- orc-1: enriched, WBPaper00048644; WBPaper00051039 | partial, WBPaper00051310
- cpb-3: WBPaper00027619 | enriched, WBPaper00044760; WBPaper00051039
- klp-17: WBPaper00053617
- him-4: partial, WBPaper00061299
- pezo-1: WBPaper00059759
- mes-3 (Polycomb protein mes-3): WBPaper00005019; WBPaper00027758 | enriched, WBPaper00051039
- pas-5: WBPaper00040206 | enriched, WBPaper00051039
- lsm-4: WBPaper00047010 | enriched, WBPaper00051039
- ima-1: WBPaper00004711 | enriched, WBPaper00051039
- icd-1: WBPaper00006037 | enriched, WBPaper00051039; WBPaper00061651
- F23A7.4: enriched, WBPaper00061651; WBPaper00065841
- hsp-1 (Heat shock protein hsp-1): WBPaper00002044 | enriched, WBPaper00051039; WBPaper00061651
- rpl-27A: WBPaper00065569 | enriched, WBPaper00051039; WBPaper00061651
- kgb-1: WBPaper00030943
- gln-2 (putative glutamine synthetase): WBPaper00027758 | enriched, WBPaper00028451; WBPaper00044760; WBPaper00065841
- tofu-6: WBPaper00056833; WBPaper00028911; WBPaper00056900 | enriched, WBPaper00044760; WBPaper00051039; WBPaper00065841
- xnp-1: WBPaper00024692 | enriched, WBPaper00051039
- ruvb-1: enriched, WBPaper00028451; WBPaper00044760; WBPaper00051039; 1 more
- pgl-1: WBPaper00024251; WBPaper00057192 | enriched, WBPaper00051039; WBPaper00061340; WBPaper00061651; 1 more
- car-1: WBPaper00026857; WBPaper00040262; WBPaper00059203 | enriched, WBPaper00028451; WBPaper00048644; WBPaper00051039; 1 more
- cav-1 (Caveolin;Caveolin-1): WBPaper00060329 | enriched, WBPaper00028451; WBPaper00051039; WBPaper00065841
- him-17: WBPaper00024355 | enriched, WBPaper00051039
- dcr-1: WBPaper00037884 | enriched, WBPaper00051039
- tam-1: WBPaper00003822; WBPaper00006387 | enriched, WBPaper00051039
- pgl-3: WBPaper00024251 | enriched, WBPaper00028451; WBPaper00044760; WBPaper00051039
- ddb-1: WBPaper00058869 | enriched, WBPaper00051039
- clec-63: WBPaper00003859 | enriched, WBPaper00065841
- rho-1: WBPaper00041936 | enriched, WBPaper00028451; WBPaper00051039
- nhl-2: WBPaper00050903 | enriched, WBPaper00051039
- ife-3: WBPaper00056833; WBPaper00004940 | enriched, WBPaper00044760; WBPaper00051039
- daz-1: WBPaper00003942; WBPaper00024625 | enriched, WBPaper00044760; WBPaper00051039; WBPaper00061340
- sygl-1: WBPaper00053452 | enriched, WBPaper00051039; WBPaper00061340 | partial, WBPaper00044909
- his-61: WBPaper00065569 | enriched, WBPaper00051039
- eef-2: WBPaper00027758 | enriched, WBPaper00048644; WBPaper00051039; WBPaper00061651
- cul-4: WBPaper00005912; WBPaper00058869 | enriched, WBPaper00044760; WBPaper00051039
- eef-1G: enriched, WBPaper00048644; WBPaper00051039; WBPaper00061340; 1 more
- chk-1: WBPaper00024874; WBPaper00037717 | enriched, WBPaper00051039
- puf-8 (PUM-HD domain-containing protein): WBPaper00005710; WBPaper00032448 | enriched, WBPaper00044760; WBPaper00051039; WBPaper00061340
- nasp-2: WBPaper00027758 | enriched, WBPaper00028451; WBPaper00044760; WBPaper00051039; 1 more
- tofu-1: WBPaper00056900 | enriched, WBPaper00044760; WBPaper00051039; WBPaper00061340; 1 more
- cki-2: WBPaper00028464; WBPaper00040043 | enriched, WBPaper00051039
- gei-8: WBPaper00042128 | enriched, WBPaper00051039
- unc-37: WBPaper00002798 | enriched, WBPaper00051039
- haps-1: WBPaper00027758 | enriched, WBPaper00044760; WBPaper00051039
- lir-2: WBPaper00041419 | enriched, WBPaper00044760
- smcl-1: WBPaper00050935 | enriched, WBPaper00051039
- cdc-48.2 (Transitional endoplasmic reticulum ATPase homolog 2): WBPaper00027630 | enriched, WBPaper00051039
- clec-161: WBPaper00026629 | enriched, WBPaper00028451

Genes expressed here: WBPaper00005825 (7):
- mir-35 (ncRNA)
- mir-36 (ncRNA)
- mir-38 (ncRNA)
- mir-43 (ncRNA)
- mir-39 (ncRNA)
- mir-37 (ncRNA)
- mir-40 (ncRNA)

Genes expressed here: WBPaper00027758 | enriched, WBPaper00051039 (16):
acer-1, chtl-1, cogc-1, cyb-2.1, eif-3.G, era-1, fdps-1, gst-7, inos-1, oma-2, pygl-1, R12C12.5, sqv-4, T01C3.3, T04D3.5, T21C9.13

Genes expressed here: WBPaper00027758 (11):
glb-1 uggt-1 ZK795.2 nra-4 Y59E9AR.7 lelo-2 hsp-3 pdi-2 cyc-1 lmp-1 Y56A3A.6

Genes expressed here: WBPaper00054298 | enriched, WBPaper00051039 (8):
set-22, set-16, set-17, set-27, set-21, set-1, set-29, set-23

Genes expressed here: enriched, WBPaper00028451 (274):
acly-1 C25D7.2 lec-11 F09C12.2 clec-233 try-8 T03G6.3 ZC123.1 nep-22 C45G9.10 clec-73 alh-13 Y57G7A.6 C12D12.1 Y45F3A.1 ndua-8 W09D6.4 dbt-1 F47B3.6 F56D3.1 T26A8.3 cisd-3.2 F28B1.2 asb-2 emb-8
C52E4.7 F54A3.5 AC3.5 men-1 wrt-1 hacl-1 clec-208 K07C11.7 kdp-1 Y43F8A.2 W03D8.3 cbp-3 R03H10.4 asp-4 hsp-2 ZC412.5 F42A6.3 ZK354.7 acp-6 lpd-5 nep-25 B0272.4 rpl-23A.1 F18E9.7 T16G1.6
ndub-11 Y51A2D.8 Y62H9A.4 C37C3.2 T27E9.2 nola-3 acs-2 grd-14 T19D12.4 dig-1 F55A11.6 clec-79 aagr-4 zig-12 F59B1.2 clec-157 F36A2.7 clec-123 clec-207 T06E4.7 lys-7 T08G11.2 skr-21 cubn-1 nas-37
T16G1.5 K10B4.3 Y16B4A.2 daf-22 ZK512.8 Y57G11C.14 ain-1 F46A8.8 T12A2.5 ldp-1 F47B3.4 C15H9.9 F59B2.12 C05B5.5 R04F11.2 K11D12.6 ZK84.1 ndua-7 ZK909.3 nhr-145 ZC204.12 ivd-1 maoc-1 Y77E11A.12 try-11
scl-15 C25D7.12 htas-1 ttbk-4 nrfl-1 Y81G3A.1 C14B9.2 obr-2 gln-4 let-754 nex-3 dur-1 adh-1 pab-2 vwa-8 kin-2 unc-43 dct-9 arrd-25 cox-6A srlf-11 eat-6 aldo-2 dnj-7 ads-1
Y37D8A.19 alp-1 F43C11.1 sams-1 clec-99 let-767 cox-6C C48B4.12 T16G1.7 acdh-11 F44E5.1 vha-5 apy-1 grd-3 ndub-2 unc-22 maph-1.1 paic-1 T12D8.9 B0495.7 idpc-5 sago-2 T08B6.4 argk-1 cox-4
spe-42 idh-1 idhg-2 nkb-1 Y18H1A.8 gcst-1 F14B8.5 rnh-1.1 hpo-19 ZK550.6 hch-1 ndua-2 srlf-18 rsu-1 dve-1 oatr-1 F44F4.10 ule-4 F17C8.3 ostb-1 ifc-1 ptp-5.3 F43C11.2 K12H6.9 asns-2
nhr-149 F54D1.6 pccb-1 ins-31 scl-8 C16C8.9 alh-4 hach-1 Y47D3A.13 B0207.5 ketn-1 pat-4 B0207.11 stha-3 F27E5.3 T23E7.2 ndua-13 osm-11 cyn-17 ule-5 msp-32 phat-7 dnj-29 unc-89 ndub-3
fbxb-31 C49C3.11 nhr-78 clec-197 ttr-14 ZK622.1 K07E3.4 B0379.1 Y71F9AL.9 jmjc-1 tps-1 C16A3.5 T25B9.6 C16C8.8 C14F11.7 phy-2 spex-3 mup-4 grd-5 Y71G10AR.4 skpo-3 clec-125 F20A1.6 T25E4.1 gst-13
idpc-6 del-2 pat-2 ZK637.12 clec-92 F46H5.7 W03F11.4 F10D2.10 Y57G7A.5 grl-16 clec-1 F14D2.7 C33G3.5 nas-24 F10D11.6 F26E4.3 clec-219 C32F10.8 Y38F1A.1 F57C2.5 gldc-1 F49C12.7 ech-5 Y110A2AL.7 cytb-5.1
try-13 dpy-14 ttr-2 atn-1 tln-1 Y37E11B.10 fln-2 Y53C10A.10 epg-2 ndua-12 F21C10.7 bcat-1 ttr-6 unc-95 csq-1 dhs-28 T16G1.4 tag-329 Y53F4B.39 pat-12 acox-1.1 decr-1.2 C18B2.3 decr-1.1

Genes expressed here: enriched, WBPaper00028451; WBPaper00051039 (244):
ubxn-3, bop-1, T22D1.3, eftu-2, adh-5, nduf-11, abce-1, nex-1, vps-32.1, cht-1, iars-1, cpn-1, rsp-3, csn-3, rpn-9, rpn-6.1, mrps-10, pro-1, gdi-1, hrpl-1, glp-4, pqn-22, unc-116, prp-6, dars-1,
ham-3, rnr-1, sams-4, tomm-20, efk-1, tag-18, pqn-87, npp-8, B0361.3, ndab-1, ain-2, hsp-75, aatf-1, Y75B8A.7, eif-3.D, let-418, gop-3, spe-6, cee-1, F20D1.3, tag-151, cysl-2, F55F8.3, ndab-2, pgm-1,
eif-3.C, sor-1, dhs-22, rpt-1, rsp-1, Y53C12B.1, cash-1, swsn-3, pdp-1, ddx-10, copg-1, usp-5, gars-1, ifg-1, let-92, mmcm-1, mac-1, hcp-1, mlc-5, xpo-1, ruvb-2, Y110A7A.15, ogt-1, pno-1, F16B12.6,
rrp-1, erfa-1, let-502, swsn-1, dpy-18, cin-4, rpn-3, Y54E10A.10, psme-3, prx-19, egl-45, npp-20, hil-3, acdh-3, cars-1, cdk-1, vps-13A, eif-4A3, ZK484.3, rpoa-1, nduf-6, emg-1, eif-6, mag-1, cct-7,
tpxl-1, Y57A10A.27, prp-39, mlc-4, F21D5.7, nuo-3, cel-1, mrpl-44, ppm-1.A, spt-5, dcap-1, nduv-2, rbm-25, nol-6, nsun-1, Y55F3AM.13, F33D11.10, srpa-72, let-716, gpdh-3, ndub-5, hrpf-1, tomm-40, rsp-2, K05C4.5,
nobh-1, nmt-1, nst-1, far-2, dnj-10, cgp-1, rad-50, sgt-1, pqn-70, T01B7.5, uaf-1, C28H8.3, imph-1, cyn-13, C24D10.6, F44E7.4, him-3, rars-1, rbm-39, rml-1, map-2, mars-1, dcaf-13, erfa-3, ran-4,
mrps-22, cox-5B, F23B12.7, ama-1, rpt-4, wah-1, F27D4.4, ndus-8, npp-4, thoc-5, aass-1, pqn-53, moma-1, ebp-2, hsp-16.41, Y23H5B.5, sams-2, rpn-5, utp-14, rpt-2, kin-19, cope-1, F32A11.5, hcp-4, C18A3.3,
ndub-8, dss-1, ndub-10, C24H12.4, T23H2.3, C25H3.7, Y71G12B.10, mcm-6, lec-5, Y46E12BL.2, T10B5.3, lin-40, perm-2, dyci-1, bub-3, K04F10.7, tiar-2, sftb-1, tbh-1, Y45F10D.7, rpn-2, toe-1, Y94H6A.5, bet-2, mrpl-12,
tomm-22, pro-3, cyn-3, abcf-1, pnn-1, tpp-2, skp-1, ddx-27, mce-1, T20F5.7, fars-1, ndub-7, ngp-1, dnj-23, ogdh-2, ZK512.2, dhs-6, fecl-1, unc-132, skpo-1, W04C9.2, mrps-18B, Y49F6B.2, pyr-1, csc-1,
eif-2gamma, hsf-1, edc-4, Y45G5AM.7, K02D10.1, ndub-6, mrps-2, hsp-110, npp-18, rpt-3, cif-1, cct-8, nduf-5, F37F2.2, F13H8.2, cht-3, nifk-1, ddx-52, Y73B3A.18

Genes expressed here: enriched, WBPaper00028451; WBPaper00065841 (27):
- tag-164 (Major sperm protein)
- Y1A5A.1 (LIM zinc-binding domain-containing protein)
- smz-2 (PDZ domain-containing protein)
- T27E7.1 (uncharacterized protein)
- cylc-1 (Lipoprotein)
- lro-1 (Lysosome-Related Organelle protein)
- T23F11.2 (Major sperm protein)
- nspg-14 (DUF19 domain-containing protein)
- asp-6 (Aspartic protease 6)
- C05C12.5 (Phosphoprotein)
- ttbk-8.1 (non-specific serine/threonine protein kinase)
- T10E9.4 (uncharacterized protein)
- nspg-7.1 (DUF19 domain-containing protein)
- sams-5 (putative S-adenosylmethionine synthase 5)
- msp-36 (Major sperm protein 10/36/56/76)
- lec-10 (Galectin)
- Y38E10A.17 (DUF3945 domain-containing protein)
- F40G9.5 (uncharacterized protein)
- msp-3 (Major sperm protein 3)
- spch-3 (SPerm CHromatin enriched)
- lys-1 (Lysozyme-like protein 1)
- ZK354.2 (Protein kinase domain-containing protein)
- lec-8 (putative galaptin lec-8)
- hrg-11.3 (C-type LECtin)
- msp-78 (Major sperm protein 78)
- T23B3.5 (CYLiCin homologue)
- T05A7.6 (Protein kinase domain-containing protein)

Genes expressed here: enriched, WBPaper00028451; WBPaper00051039; WBPaper00065841 (8):
byn-1, clec-266, lars-1, mcm-2, mcm-4, pkhm-2, rrsr-1, Y37D8A.2
